FAM200B (zinc finger BED-type containing 11)
Homo sapiens, ChEA3, ARCHS4 co-expression library

Content: the 300 genes whose expression follows the factor's most closely across public RNA-seq samples

Co-expressed genes (300):
NDUFB6, RBX1, GTF2A2, PET100, COX17, RPS27L, NDUFB4, PRICKLE4, ATP5MK, UQCRQ, COX7B, UQCC2, RPL22L1, COX16, HNRNPL, RPS13P2, TIMM8B, GANAB, UQCR10, COX7A2, PRRC2A, COX20, COXFA4, TMEM258, BLTP2,
UQCR11, PRKCSH, NDUFA7, U2AF2, IMMP1L, SRP14, UPF1, DNM2, POLR2K, MRPS21, MRPS18C, MOGS, GCN1, NDUFAF4, EIF4G1, NDUFB3, INPPL1, PPP6R1, SKP1, SUPT6H, SNRPG, CLUH, MTA2, NDUFA6, INTS1,
KDM5C, COA3, HNRNPUL2-BSCL2, TRIM28, BAG6, EEF2, ATP5MF, APH1A, DDTL, TAOK2, TMEM259, PDCD5, LSM3, HNRNPUL1, SMG5, NDUFC1, SZRD1, ELOB, FKBP3, ATXN7L3, ARL3, ANAPC2, PCNX3, ISY1-RAB43, RAB35,
ACIN1, SDF4, MRPS33, HSPE1, NDUFAB1, SYMPK, PIEZO1, GTF2H5, NDUFC2, SEPTIN9, ATP5MG, PRPF8, NACC1, BEX3, CARM1, SNRPE, ELOC, AKT1, PKN1, MINK1, COX6A1, SRRM2, ZC3H7B, TXNDC17, PRPF19,
NDUFA2, DLST, SEC61A1, FLII, NFE2L1, TOMM5, UBE2V2, NDUFA1, MEA1, POLR2L, CALM2, ZCRB1, SLIRP, HIRA, ERF, NDUFS5, SEC16A, POMP, NELFB, CWC15, SNRNP70, CMC2, SF1, POLR2F, DAZAP1,
UBTF, PFDN4, CIC, ARHGDIA, PFDN2, TSLIG1, ANKRD52, MAZ, MAP3K13, MLLT11, MYH9, NOP9, RAVER1, SEC61G, LRRC59, MRPL33, SCRIB, ZNF598, PSMD3, SUMO2, PBX2, TRAF7, SBF1, SMARCD2, CMTR1,
ROMO1, ATAD3C, LASP1, VARS1, PES1, RAPGEF1, PTPA, REXO1, GNB2, EIF4H, CLPTM1, NUCB1, CHURC1-FNTB, KGD4, PPP1R9B, ARHGEF2, PLCB3, P4HB, SMIM26, NEURL4, UQCRB, LMNB2, GATAD2A, KMT2D, OGDH,
GET1, DYNLL1, PFKL, SRP9, MRPL22, LSM5, SRRT, ARFGAP1, EIF3B, NOP10, ABCC1, FBRS, ATXN2L, STMN1, CPSF1, SCAF1, SMDT1, GCSH, MORF4L1, HDGF, RCC2, MRPL57, PNPLA6, TMA7, LENG8,
USP5, NDUFA12, INCENP, UBR4, PLXNB2, NDUFB2, SND1, CMC1, GNG5, HSBP1, MAPKAPK2, EEF1E1P1, CHPF2, SLC4A2, OGFR, PHRF1, LAMP1, COMMD6, MYO9B, MRPL51, DPY30, SREBF2, LAMTOR5, MSN, CENPB,
ATP5IF1, CALR, RAD23B, XAB2, PKM, DYNLT1, CHMP4B, LONP1, DCAF15, VPS29, RPL37, RPL15, SERF1A, SART1, HYOU1, CDC42BPB, STRN4, CSNK1G2, NDUFS4, RAB5C, FLNA, ZDHHC5, ABL1, NDUFA3, ERGIC1,
ATOX1, HCFC1, CISD1, NDUFA5, ATP1A1, DDB1, FBXL19, ADAM15, RPS6KA4, WDR1, FAM120A, TRRAP, GRINA, HUWE1, DND1, ATP6V1G1, EIF3C, ITPR3, BCL9L, EHBP1L1, POM121, TAF15, ESYT2, LMNB1, ANXA6,
PRR12, NDUFC2-KCTD14, BOLA3, ANAPC11, NCOR2, SRCAP, UBA1, SF3A1, EEF1E1, BEX1, MRPL13, GABARAPL2, MGAT4B, GTF3C6, IRAK1, ZNF512B, MYBBP1A, UTP11, CHERP, TMEM63B, CAPN1, ILF3, ZMIZ2, KMT2B, USP19
